PABPC3 (Homo sapiens): relations recorded in MSigDB transcription factor motif sets

PABPC3 has its expression controlled by GTF3A; HNF1A; MAZ; MYB; SP3; SPZ1; VDR.